Gene list: PMC11949941-DataSheet1.pdf-44-GCM2_GCM2
Species: Homo sapiens
Database: Harmonizome dataset Rummagene Transcription Factor Associations 2026
Study: PMC11949941
Set type: transcription factor
Association: gene-transcription factor associations from automated text-mining of biomedical literature
Measurement: association by text-mining

Genes (34):
RABL2B, NOS3, SETD7, PIP4K2A, SLC46A1, CCDC82, MORC3, POLR2H, KLHDC2, RASGEF1B, PALS1, SEPTIN7, H1-2, LEO1, TDRD9, MCM3, KIAA0586, FIRRM, DSTN, FBN1, SIPA1L2, LRP11, ASB8, CIB1, MICA,
HPF1, JADE2, AADACL3, PCDH8, ZFY, HSPE1, ALKBH6, SLC47A1, PCM1
